Krt5
Mus musculus, miEAA, NPInter mature

microRNAs (23):
mmu-miR-431-3p mmu-miR-484 mmu-miR-672-5p mmu-miR-193a-3p mmu-miR-1904 mmu-miR-214-3p mmu-miR-1906 mmu-miR-320-3p mmu-miR-544-3p mmu-miR-330-3p mmu-miR-764-3p mmu-miR-546 mmu-miR-144-3p mmu-miR-1892 mmu-miR-107-3p mmu-miR-692 mmu-miR-1224-5p mmu-miR-761 mmu-miR-9-3p mmu-miR-103-3p mmu-miR-203-3p mmu-miR-770-3p mmu-miR-3474
